Toll Like Receptor 10 (TLR10) Cascade
Rattus norvegicus, Reactome, Enrichment Map gene sets

Identifier: R-RNO-168142.1
Note: members projected from human orthologs

Genes (77):
LOC134483981, Lrrc14, Nkiras1, Rps6ka1, Dusp3, S100b, Map3k7, Jun, Atf2, Map3k1, Nlrx1, Mapkapk2, Mapk1, Mapk8, Peli1, Rps6ka3, Ppp2r1b, Traf2, Peli3, Ecsit, Ppp2cb, Ppp2ca, N4bp1, Vrk3, Ripk2,
Map2k6, Rela, Hmgb1l2, Nlrc5, Hmgb1l1, Dusp7, Chuk, Usp18, Map2k3, Peli2, Nfkbib, Ubb, Mapk10, Ube2v1l1, Hmgb1, Nkiras2, App, Nod1, Fos, Mapk7, Usp14, Nod2, Ager, Dusp6, Casp8,
Mapk11, Nfkbia, Ikbkg, Mapkapk3, Ubc, Ppp2r1a, Traf6, Irak1, Tab2, Map2k7, Mapk9, Mapk3, Rps6ka2, Tab3, Tab1, Rps27a, Map2k4, Nfkb2, Ikbkb, Tlr10, Ubbl1, Irak2, Rps6ka5, Ppp2r5d, Dusp4,
Atf1, Mapk14
